Conus limpusi: curated Gene Ontology annotations
Source: UniProt-GOA
Evidence codes: EXP inferred from experiment

extracellular region (cellular component, GO:0005576)
- P0DL68 (Alpha-conotoxin LsIA): located in, EXP PMID:23924607
